GO term: positive regulation of SREBP signaling pathway
Species: Nakaseomyces glabratus CBS 138
Database: Gene Ontology annotations
Description: Any process that activates or increases the frequency, rate or extent of the SREBP signaling pathway.
Identifier: GO:2000640
Synonyms: positive regulation of SREBP-mediated signaling pathway; positive regulation of SREBP-mediated signalling pathway
Parent terms: is a positive regulation of intracellular signal transduction; is a regulation of SREBP signaling pathway
Regulates: positively regulates SREBP signaling pathway
Aspect: biological process
Evidence codes: IEA electronic annotation

Genes annotated directly (1):
- CAGL0L04840g: acts upstream of or within, IEA
